# Hematopoietic stem cell, Undefined, Acute Myeloid Leukemia

Organism: Homo sapiens
Source: CellMarker 2.0
Tissue: Undefined
Condition: Acute Myeloid Leukemia

Marker genes (5):
- CD34 (CD34 molecule): experiment (PMID 32492433)
- CD41A: experiment (PMID 32492433)
- CD44 (CD44 molecule (IN blood group)): experiment (PMID 32492433)
- CRHBP (corticotropin releasing hormone binding protein): experiment (PMID 32492433)
- RUNX1T1 (RUNX1 partner transcriptional co-repressor 1): experiment (PMID 32492433)

Cell Ontology: CL:0000037
Papers: Acute Myeloid Leukemia iPSCs Reveal a Role for RUNX1 in the Maintenance of Human Leukemia Stem Cells. Cell reports 2020 (PMID 32492433)
